Mitochondrial myopathy with reversible cytochrome C oxidase deficiency ORPHA:254864
Homo sapiens, Enrichr library Orphanet Augmented 2021

Set type: genes associated with a disease
Resource: http://www.orphadata.org/

Genes (102):
- AARS2 (alanyl-tRNA synthetase 2, mitochondrial)
- AC093838
- ANKS3 (ankyrin repeat and sterile alpha motif domain containing 3)
- ARFGAP1 (ARF GTPase activating protein 1)
- ATAD3A (ATPase family AAA domain containing 3A)
- ATAD3B (ATPase family AAA domain containing 3B)
- ATXN7L2 (ataxin 7 like 2)
- BOP1 (BOP1 ribosomal biogenesis factor)
- BRAT1 (BRCA1 associated ATM activator 1)
- BRD9 (bromodomain containing 9)
- C1orf159 (chromosome 1 open reading frame 159)
- CAPN10 (calpain 10)
- CCHCR1 (coiled-coil alpha-helical rod protein 1)
- CDAN1 (codanin 1)
- CEP131 (centrosomal protein 131)
- CHTF18 (chromosome transmission fidelity factor 18)
- CLASRP (CLK4 associating serine/arginine rich protein)
- CPSF4 (cleavage and polyadenylation specific factor 4)
- DBF4B (DBF4B-CDC7 kinase regulatory subunit)
- DDX11 (DEAD/H-box helicase 11)
- DDX12P (DEAD/H-box helicase 12, pseudogene)
- DDX39A (DExD-box helicase 39A)
- DDX39B (DExD-box helicase 39B)
- DDX56 (DEAD-box helicase 56)
- DHX30 (DExH-box helicase 30)
- DHX34 (DExH-box helicase 34)
- DHX37 (DEAH-box helicase 37)
- DMAP1 (DNA methyltransferase 1 associated protein 1)
- DPH7 (diphthamide biosynthesis 7)
- E4F1 (E4F transcription factor 1)
- EDC4 (enhancer of mRNA decapping 4)
- EIF3B (eukaryotic translation initiation factor 3 subunit B)
- ELAC2 (elaC ribonuclease Z 2)
- EWSR1 (EWS RNA binding protein 1)
- EXOSC2 (exosome component 2)
- FASTKD4 (FASTK mitochondrial RNA regulator 4)
- GAPDHS (glyceraldehyde-3-phosphate dehydrogenase, spermatogenic)
- GTF3C5 (general transcription factor IIIC subunit 5)
- GTPBP3 (GTP binding protein 3, mitochondrial)
- HGS (hepatocyte growth factor-regulated tyrosine kinase substrate)
- IGHMBP2 (immunoglobulin mu DNA binding protein 2)
- ILF3 (interleukin enhancer binding factor 3)
- INTS11 (integrator complex subunit 11)
- KIF22 (kinesin family member 22)
- KLHDC4 (kelch domain containing 4)
- KLHL17 (kelch like family member 17)
- KRI1 (KRI1 homolog)
- LRRC14 (leucine rich repeat containing 14)
- METTL17 (methyltransferase like 17)
- METTL3 (methyltransferase 3, N6-adenosine-methyltransferase complex catalytic subunit)
- MSTO1 (misato mitochondrial distribution and morphology regulator 1)
- MT-TE (mitochondrially encoded tRNA glutamic acid)
- MYBBP1A (MYB binding protein 1a)
- MYO19 (myosin XIX)
- NAT9 (N-acetyltransferase 9)
- NCAPH2 (non-SMC condensin II complex subunit H2)
- NDOR1 (NADPH dependent diflavin oxidoreductase 1)
- NEURL4 (neuralized E3 ubiquitin protein ligase 4)
- NLE1 (notchless homolog 1)
- NOC2L (NOC2 like nucleolar associated transcriptional repressor)
- NOP2 (NOP2 nucleolar protein)
- NOP56 (NOP56 ribonucleoprotein)
- NUP188 (nucleoporin 188)
- NUP85 (nucleoporin 85)
- PES1 (pescadillo ribosomal biogenesis factor 1)
- PFAS (phosphoribosylformylglycinamidine synthase)
- PMPCA (peptidase, mitochondrial processing subunit alpha)
- POLD1 (DNA polymerase delta 1, catalytic subunit)
- POLE (DNA polymerase epsilon, catalytic subunit)
- POLG (DNA polymerase gamma, catalytic subunit)
- POLRMT (RNA polymerase mitochondrial)
- PPAN (peter pan homolog)
- PRMT7 (protein arginine methyltransferase 7)
- QTRT1 (queuine tRNA-ribosyltransferase catalytic subunit 1)
- RANGAP1 (Ran GTPase activating protein 1)
- RBM14 (RNA binding motif protein 14)
- RECQL4 (RecQ like helicase 4)
- RHBDD3 (rhomboid domain containing 3)
- RHOT2 (ras homolog family member T2)
- RRP1 (ribosomal RNA processing 1)
- RRP7BP (ribosomal RNA processing 7 homolog B, pseudogene)
- RTEL1 (regulator of telomere elongation helicase 1)
- SMG5 (SMG5 nonsense mediated mRNA decay factor)
- SMPD4 (sphingomyelin phosphodiesterase 4)
- SNAPC4 (small nuclear RNA activating complex polypeptide 4)
- SNRNP70 (small nuclear ribonucleoprotein U1 subunit 70)
- SRRT (serrate, RNA effector molecule)
- TAF1C (TATA-box binding protein associated factor, RNA polymerase I subunit C)
- TCOF1 (treacle ribosome biogenesis factor 1)
- TELO2 (telomere maintenance 2)
- THOP1 (thimet oligopeptidase 1)
- TIMM44 (translocase of inner mitochondrial membrane 44)
- TONSL (tonsoku like, DNA repair protein)
- TOP3B (DNA topoisomerase III beta)
- TRMT1 (tRNA methyltransferase 1)
- TRMT2A (tRNA methyltransferase 2A)
- TRMU (tRNA mitochondrial 2-thiouridylase)
- TUBGCP6 (tubulin gamma complex component 6)
- WDR4 (WDR4 tRNA N7-guanosine methyltransferase non-catalytic subunit)
- WRAP73 (WD repeat containing, antisense to TP73)
- XRCC3 (X-ray repair cross complementing 3)
- ZNF692 (zinc finger protein 692)
